organelle (part 1 of 4)
Homo sapiens, Harmonizome dataset GO Cellular Component Annotations 2015

Organized structure of distinctive morphology and function. Includes the nucleus, mitochondria, plastids, vacuoles, vesicles, ribosomes and the cytoskeleton, and prokaryotic structures such as anammoxosomes and pirellulosomes. Excludes the plasma membrane. (Gene Ontology, GO_0043226)

Link: http://amigo.geneontology.org/amigo/term/GO:0043226
Set type: cellular component

Genes (9996):
ONECUT2, PRDX3, MAP1LC3C, TXNIP, DVL1, MTNAP1, MMUT, IMMP1L, SSBP4, TEKT2, ACTB, CETN3, CNTROB, CLCC1, RIBC2, SUPT3H, ACMSD, ERI2, VCX3B, NCAPG2, RAB17, ZNF497, FAM111A, APOBEC3C, SLC1A6,
PLA2G5, TCOF1, CALML5, PDCD6IP, ALDH16A1, KLF17, CYRIB, ZNF444, LSM10, GBP5, FOXR1, VDAC1, KCNIP3, CFD, LIFR, HSPB3, PTP4A1, RBMY1D, TRAF4, SSX5, RP2, YKT6, DHX15, TBC1D14, MYBL1,
DUSP1, RAB20, ZNF83, FOXC2, FABP1, MMD, IQCN, CERS3, FDFT1, SMPX, MYLK4, DOC2A, TRDMT1, ZNF212, TCF4, MEST, ZNF675, KATNIP, SMAD6, CSTF2, RPE, MCM5, NNT, CKAP5, PPP2R2B,
RABEP2, ZNF169, PABPC1, DPY19L2, RPIA, BIN2, TMEM52B, POLR2E, ARFGEF2, PLCB4, CSNK2B, HIRA, CLTCL1, ZBTB21, ALKBH3, IARS2, SELENOK, SYBU, PILRA, DOK1, SFMBT1, FEZ1, SLC9A3, ADARB2, EHMT1,
ZNF786, RNASE1, RXRB, L3MBTL1, SERHL2, PI4KA, FANCI, SMPDL3A, RAC3, ISLR, PKN3, MYPOP, RAB42, RNF19B, MEN1, CCT5, HP1BP3, IRAG2, NEIL1, GPR107, CAMTA2, BAIAP2, ETFB, PRIMPOL, C19orf33,
STARD3, APPBP2, MAEA, NRSN2, GSTA3, UPB1, GPR155, HTR6, COQ8A, PIAS3, EPPK1, SPICE1, SRGAP2, NAA25, HERC2, COL5A1, AHNAK2, MYLK2, GZMB, HUNK, BTF3, WWTR1, MAB21L1, L3MBTL2, MYL6B,
TAF15, METRNL, DPEP1, NOS1, AIRE, ZDHHC14, TCF20, AP5S1, C15orf62, PLAGL1, GABARAPL1, CEP164, PAPOLG, HERPUD1, GNG5, PDX1, AQP5, ROBO2, DDX41, UFSP2, PACRG, KDM1B, CREBRF, FBN1, PTPRF,
TRAK2, SYTL1, TRIM7, FREM2, SLC6A17, BLVRA, EIF5A, CD84, PIK3CB, ASCL2, TAC3, ZBTB45, TENT4A, THAP12, RHOF, GTF2F2, VCPIP1, RC3H1, ZNF780B, NMNAT3, PKNOX2, OSBPL7, VPREB3, SLC5A12, ZNF302,
FOSB, ZNF750, SLC37A2, PCMT1, AHNAK, FBXO8, TIGD2, DKC1, RPL10, HMGN1, TSPY8, ZNF705D, NIF3L1, CCDC91, ACOT8, PSTK, MRPL23, MTRF1, ARX, H2BC13, LTBP3, AGMO, RUVBL2, GNB3, ZNF335,
PKM, ZNF296, ACAA1, TPP1, FCGR3A, RBL1, COQ4, MAX, ADCK1, TRIOBP, P2RY1, PLXDC2, RBM7, PLA2G15, PRPH, HLF, RNF25, RRM2, HOXC13, HAVCR1, KMT2A, PSTPIP2, UTP20, TLE5, TIPRL,
NME5, C1QBP, ABCA1, HECTD2, BRD4, STIM2, MRPL19, FIGN, P4HB, FRMD4B, CALB2, ABCA5, MRE11, RAB7B, BATF, SEPTIN14, SLC16A3, ELANE, PTPN7, TMPRSS11B, KLK13, SLC35B4, ZNF90, TAF1B, ZNF254,
MCHR1, THAP1, FRMD8, ZFYVE9, UBE2N, GOLM2, HNRNPH1, RPS6KA6, SAMD4B, NPPA, S100A4, UBC, RNASEH2A, ZNF157, NKX6-3, SECTM1, ABCA6, PLSCR4, SYT4, SHOC2, HPF1, APEX2, DLST, COPA, RIPOR2,
LDHAL6B, ZNF513, PSMA2, IRF2BPL, TOP1MT, RAB1A, RBM34, WIPF1, ZNF823, NGF, LIN28A, AHR, DAW1, CEP89, HSPH1, TFAP2B, PFKL, KLHL17, UTP18, CDK8, ZNF654, STK11, RC3H2, RPL3L, IQGAP2,
CDC42EP2, MRPL38, RAB10, CNGB3, CELF1, GGN, SKP2, UTP3, C1orf52, LPAR2, TOMM40, H1-6, CHID1, ZDHHC18, OVOL1, TCEAL5, HYAL1, ZNF251, SLC30A9, SMAD4, XRN2, B3GNT8, TFAP2D, ZDHHC13, NFATC2,
LAX1, PCBD1, BCKDHA, PSME2, MAGEA1, ACTR6, CHL1, GHRHR, CHGB, ITIH4, SAFB, TBR1, DNAAF4, KRT1, SNAP29, TEKT3, AKAP4, ALDH1A3, NFKBIE, CDC14A, MEP1A, ALOX5AP, ERO1A, AMFR, ELP3,
BET1L, SFPQ, PXMP4, OMD, MYBPC1, SFI1, PET100, ARG1, LEUTX, NOM1, LRP5, SIRT7, RAVER1, DROSHA, LPAR1, TECTA, CHD8, CENPN, VCAN, IPO13, AMOT, RIMS2, TBC1D5, POU5F1B, ADGRG1,
PHPT1, LAMB2, TFCP2, SFMBT2, HADHB, HYOU1, KRT24, CD9, CETP, PSMD9, ZNF619, POLR3H, NVL, METTL1, HOXA11, CSTF3, PIK3C2B, ZNF573, HERC1, PIK3C2A, DDX50, MISP, DAB2, MGAT4A, XPNPEP2,
GEMIN8, AKR7A2, PADI1, ACADSB, AP3D1, SYNGR1, PACSIN1, UNCX, MPP7, AFF3, RPH3A, ADRA1B, GBX2, HILPDA, TMEM89, ZNF677, ABCB4, TEF, NR2F1, BLZF1, HLA-E, DHX33, DERL2, APOO, DCP1B,
GPRASP3, CARD11, ATP10B, ARMC7, BCAS3, MEX3C, NANOS2, ZCCHC7, FOXN2, HOXD9, ATF6, CHCHD1, ZBTB5, POU2AF1, LZTS3, SLC1A1, ZKSCAN3, HMGCS1, SCGB3A1, PNKD, PLA2G4A, EPC1, FNDC5, AVPR2, GKAP1,
RANBP10, GNA11, NDUFS2, NAP1L1, NDUFB4, GOLGA6A, ZW10, MMP14, RFX1, NTPCR, GOLGA7, BEND7, UBAC2, CALCOCO2, SPAG7, HEBP2, NOL7, CEP55, NANOGNB, PNPLA2, KSR1, TSSK2, COQ6, CPEB2, MBNL3,
SMYD1, SLC25A24, AP5M1, AGR2, ZNF350, MRPL32, NGRN, MBNL2, VMO1, HIKESHI, MXRA5, SNX20, COL1A1, MYH13, RBFOX3, HNRNPD, ELL2, PIGT, COX10, CTU2, MILR1, CHAMP1, FOXRED1, HGD, AKT1,
NFYA, WHR1, OXSM, NPPC, YIPF2, ARHGEF2, NAGLU, ZNF737, RPS17, RAB27B, KLHL14, RBPJL, P3H2, MAL2, PTPN2, KRT72, ABLIM1, MAIP1, UGT2B7, ADAM9, PARP1, MNX1, RAD23B, CMC4, PKN1,
PPEF2, ZNF577, EIF2S1, POTEF, HOXB7, CHD3, RNF213, MAPK15, NDUFB1, ABI2, STXBP4, CFAP36, SEMA5A, EXT1, FHIT, ABCG1, CCDC89, FNDC3A, RCL1, PRMT3, CDC42SE2, GREB1, TRAP1, TP63, ROPN1L,
ITGB7, CERK, USP26, NPLOC4, SLC27A5, ZNF285, MYOZ1, RBBP8, ZNF784, RCN2, SIVA1, ZNF502, HNRNPLL, FGF1, BRD1, NACC1, RPL22, GOT2, GPX2, UCHL1, SRP72, POTEI, MRTO4, AGPAT3, SRPX,
APOH, HOXD10, H2BC9, GLI1, CAPZB, ZNF596, ZDHHC22, TBATA, TMEM205, FANCD2, NUDT19, TMED5, NKX2-8, ITGB3, DUS2, IPO5, PLXNA1, TOP1, SDSL, XRCC5, TNNI2, RNF126, MAML2, C1QA, SALL4,
VPS54, TRMT2B, BID, OSGEPL1, FGD4, RPS6KA3, ATP5F1C, SUSD2, SPHKAP, RIPPLY1, ANKRD17, ZNF628, TEX14, ATXN1L, GHITM, FRG2, DSG3, USP17L18, KTN1, CENPU, SLC25A12, NAP1L5, TUBA4A, TTLL5, POLR2A,
GCKR, RALGAPA1, DHX36, WNT9A, RAD54B, GOLGA8N, C6orf58, CYP2R1, CCT7, GLB1L2, SNRPA, CALHM5, GNL2, NKX2-3, SHROOM4, RNF130, PRADC1, ZNF74, ZFAND2B, ZNF630, MYCL, F3, PBX3, ETS1, CCT8,
HMCN1, PLIN1, ASCL1, TMEM63A, TGFBR3, PSMA6, BAK1, TBC1D4, AKR1C4, FAAP24, POLD4, USF1, DUSP10, ZNF529, MNMIP1, ATAD1, ZFHX2, TPGS1, UROS, CEBPB, CENPV, CPN2, FUCA1, BTG1, PKIG,
CNOT10, CANT1, FCGR2A, PLEKHA8, ZFPL1, MYRF, AKIRIN1, PISD, SNF8, TMEM235, ALPL, SSX1, SLC18A2, NBAS, CLYBL, C2CD4B, NF2, VPS37B, TMCO6, NPY, SPAG17, CLCA4, TAF6L, LPIN1, GALE,
RPL36A, SLC22A5, PLAT, RPP30, ZNF727, HBM, CFAP126, CCNK, RARS2, NR5A2, CATSPER4, SERINC1, APEX1, RBMS1, C6orf89, EXO5, ZNF267, ERAP1, KLHL22, SUGCT, AGAP3, SLC27A1, GLIPR1L1, RNF122, CNDP2,
HMGA1, SNUPN, ZNF283, MTERF3, BEND5, SLC35H1, NUDT3, KDM4E, HIVEP1, SUPT16H, CLASP2, USP2, DLAT, KGD4, CLCF1, ODAD3, FURIN, TRPV2, APOM, SP2, MIB1, RAMP2, PSMB11, HSPD1, ZNF699,
MYH10, PPIL1, HUWE1, CREG2, SMG5, SVIP, TLE6, TSPAN1, LAMA3, PON3, DMC1, MAP3K7, CRY2, DDAH2, SDR9C7, CHEK1, APEH, MORC3, PPM1G, GBA1, LMX1A, ZBTB39, USP20, SRSF9, HOXB2,
APOC3, CDCA2, PERP, CA5B, PSMA1, UBASH3B, PHF13, IVNS1ABP, MRPS34, OTUD7B, SELENOS, RPLP0, TULP3, TACC3, FAHD1, VPS29, BICDL1, KRT18, MINDY1, TNIK, HESX1, SLC7A5, LARS1, H1-5, REXO4,
ZMAT4, PMVK, IKZF2, GNPNAT1, KDM6B, STX2, PRCP, LBP, UBN1, BCOR, SYNRG, DSG1, FOXC1, DDT, ZDHHC8, NOAZFP, KRT7, ZP3, ATAD3A, STK25, PHB1, KIF1B, PSD3, RPS6KB2, CENPM,
MTO1, RILPL2, MRPL46, ZNF454, CASQ1, AMBRA1, UCP1, BUD31, NRROS, RIPPLY3, ORC6, NDFIP2, RNASEH1, GZF1, ANXA5, ABCF1, FRMPD3, STC1, SAMM50, SYAP1, COX11, ZSCAN16, PIK3CD, FOXL2, HBZ,
AGPAT2, TBC1D1, MPG, EP300, ZFP28, RLIM, FXR1, ZNF614, MYO1G, LDB1, MRPS9, MVB12A, SMARCC1, FUT9, ACSS3, NPHS2, NDUFAF7, ABCC6, EPHA3, PTGFRN, SPIRE2, ANKRD33, JAM3, MTERF4, SNRNP70,
PMM2, IARS1, TRAF3, ATG5, EBF3, ARSG, COX7C, SNX1, UBA3, ESRRA, PLPBP, GNPTG, ZIC5, ACO1, ARL4C, XRRA1, ZNF48, GCNA, ENC1, UBE2A, ZNF707, REEP6, STH, ACTG1, SIRT5,
CYSTM1, APOBEC3B, SUZ12, FAAH, PADI2, TMEM247, ACKR1, TMEM143, MRPL57, LY6K, HNRNPC, PPL, KYAT3, RTEL1, ZRANB1, STARD9, RPS15, RACGAP1, MBLAC2, NOTCH3, RASSF1, COQ5, CAMK1, RNF103, BDNF,
APP, NIP7, C7, SPAG8, ALYREF, MESP1, SOX1, SCG5, UGT1A10, ASF1A, DHCR7, GPSM1, PAPOLA, H1-0, ETFRF1, PPP6R2, ARMC12, PHF12, RNF112, IFT172, HEYL, RAD1, ZNF585B, STS, MUL1,
PSMA3, PEX5L, EFHD1, HEXIM2, DUSP12, ARAP3, SERPING1, EMC8, ZNF479, METTL14, NUTF2, RAB3IP, ARHGAP19, B3GAT3, CDT1, KDR, MRPS16, SLC5A1, DENND1A, BCAS2, RUFY1, TBCC, PEPD, GSK3B, ZNF384,
VEGFA, SLC22A2, RNF34, FAM20C, KLF6, CTSH, DAZ4, ARHGAP24, ID3, ADAMTS3, CTNND2, BAZ2B, TCEANC2, SERPINB10, SMPD1, PDLIM5, TRIB1, IQSEC1, SLC34A1, RAPGEF2, CATIP, ATOSB, ADAM12, BCL2L12, ZNF287,
RAB11FIP5, RER1, ELMOD3, FYB1, PFAS, UFM1, RRP8, SCYL2, SIN3A, GPBP1, PMAIP1, SETD1B, ZNF721, GPX3, CDX1, MIMS1, RANGAP1, NAPA, PAX2, ATP6AP2, MRPL34, GADD45GIP1, TRPV4, TET3, ARHGAP1,
CUX2, IFITM3, CLN5, FFAR4, LPL, SMG6, LYPLAL1, ZBTB3, CDKN2B, HNRNPCL1, HOXA13, AK7, ZNF20, SART1, PLK4, ARPC3, PGK2, SACM1L, DUSP4, AGMAT, BFAR, WDR19, AIFM3, FBXO5, ZNF200,
CAMSAP2, ANXA13, GFUS, OGFOD1, SPG11, CEP126, KY, SNTA1, OGDHL, SHARPIN, PDGFD, FAM50B, SIRPB1, DYNLT1, ANGPT2, RET, MPRIP, UNG, ABT1, NT5M, ZNF433, RHOQ, OSCAR, ZNF512, SLC38A9,
PLN, RTL10, BCL11B, ZNF7, FAM120B, AHI1, TRIP6, SCAND3, CDKL2, SUGT1, KLF16, NFYC, MYO9B, GTPBP4, SYPL2, RNH1, AMACR, GNG2, DDX47, CT83, NRM, RITA1, SIGMAR1, KIT, NUPR1,
PNP, USP31, ZFP14, ZNF682, KAZN, FIS1, TRIM31, FTMT, GFI1, ARHGAP39, CAPN1, TBX1, RAG2, SIPA1L1, CTSA, EID1, CD37, MSMO1, SCCPDH, PLIN4, GALNT6, CGGBP1, BBC3, FASN, GGA1,
ERP44, RAG1, ZNF799, PET117, ABTB1, DAPK3, MFF, APH1B, SGK1, RIDA, ACAD11, HELT, VWA2, NLRP12, GDI2, PHLPP1, MAST2, PDGFC, ZNF546, MAP3K20, EFNA1, PRDM12, IRAK1, PSMB5, SYT11,
GALNT15, NOC2L, AARS1, PPIL2, ATM, H1-2, TRAF7, PSMD3, KLF5, GAPDH, NEUROD6, WARS1, IL10RB, CEP83, TEKT5, FOXH1, BIVM, TRIM5, LASP1, MLPH, F2, PAQR3, BARD1, VAX2, ANKRD13D,
THG1L, EXOG, GLB1L3, TNRC6A, PSD, ENPP6, MPV17, CSTA, DEDD2, PMCH, ZNF584, MPO, NDUFB9, BNC2, EML4, RAD17, SH3TC2, ITGB5, PPP1R13L, ZNF423, CSRP2, BOD1, PHC3, MDC1, RHOT2,
LCORL, CYP2A6, PRKAR2A, UBE2K, UCP3, TRIM11, KCNG2, BET1, TMEM50A, MIPEP, TM7SF3, DRD3, FUT7, UBQLN1, COXFA4, FABP3, TEAD2, ATP1B1, UPF2, GZMA, ZNF644, CYP2J2, GJA1, SELENOM, ZNF34,
TRAPPC2L, SNRNP25, MCM3AP, LAMA4, PER2, TSR2, FARP1, SPATA16, COA3, PAXIP1, RAB11A, DMRT1, CREB3L3, HSPA6, UBXN11, WDR36, TSKS, ACSF3, TACC2, ZNF793, TMEM150A, ATP5MG, RNF38, CLNS1A, PPP1CA,
SNX33, USP30, VWA8, WFDC2, LAMTOR5, CISD3, TBX19, GART, H2AB1, ABCB7, MAVS, KDM2B, BSX, ATAD2, LSG1, KRT6A, BRCA1, RDX, NPEPPS, PTS, PDCD5, CEP57, FAM3C, UTP23, RAN,
TRAPPC4, LSS, MBD1, DDX31, RNF111, NXPE4, HTR2A, TAF5, NUFIP2, SAMD9L, CDSN, ZNF383, YAP1, AKNA, CCT3, NUP42, INPP5K, TOE1, ZNF324B, HPS1, QTRT2, S100A11, VARS1, DPT, SPINT1,
MARCHF1, CERS6, MRPS5, MRM3, DNM2, SOX7, ME3, SNX12, ACO2, TBXT, AGBL5, SERBP1, CD40, MALSU1, NFKB1, SPARC, GNG10, TOPBP1, EIF5, ZNF616, RCC2, TMED1, IFT74, SLC44A2, RFK,
ANKRD13C, CAMK2N2, C1R, KLK14, SIRT3, EXTL2, DNAH7, CTSG, WWC1, CDKAL1, AEN, FAM161A, RNF7, AR, PACS2, CCNL1, ZNF12, HELLS, ADI1, LHX1, XRCC3, DCTN6, CIT, GUCY1B1, CRABP2,
PPARGC1B, MARCHF4, USH1G, VIM, DNM3, RGS6, MT1G, SCN10A, CPQ, RAD51C, ZNF443, CENPQ, CYP2B6, ZNF812P, ARL15, DIAPH3, PIP4K2C, CDCA7, SFXN4, SWI5, NTF3, VDR, PTRH1, BNC1, RAI14,
CUTA, SCAF11, CDC42SE1, PAX9, ASPM, CYB5A, AASDHPPT, TMTC2, NUP160, FBL, PLEKHO1, UGT8, OAZ2, USP13, CELF3, SYNPO2, OLA1, MYT1, MKI67, VGLL2, COQ3, CKB, SLK, SOX6, LHB,
GNAT3, MYO18B, DNMT3A, SLC26A9, ATRN, MT1E, RPN1, SSR4, KRT14, PLLP, CAMKK1, ZNF154, GDAP1, LUM, KRT31, RGS14, KIDINS220, NUMB, PCGF6, MON2, ING3, CRYAB, SLC7A11, NR2C2AP, ACVR1B,
DLC1, CATSPER2, CYBA, MRI1, RREB1, ANTXR1, HOXC12, PSMB7, PTHLH, RNF17, NLE1, NDUFS5, RBBP5, NMNAT2, SLC22A12, ASXL3, RBM24, RPS6KL1, POLDIP3, SLC4A1AP, HIBCH, STX8, ZNF582, NONO, GEN1,
NOTCH2, RAB6B, HEY2, PGAP2, ZNF404, DDX60, CASP14, ISL1, MACROH2A2, MLC1, SNX10, ZNF536, ZNF547, MRPL28, ZKSCAN8, TRIM3, VWA1, ABCD4, BCAP31, PARP10, CDH1, JADE1, ANGPTL6, MAK16, FHL5,
UBE3C, SH3BGRL, TCTN1, NOX5, MCRS1, BCAR1, PTGS2, MS4A1, TRAPPC3, NCK1, SDC4, CHD7, EEA1, BTN2A2, OTUB2, INTS5, PARM1, GOLGA8H, AHCY, SLC27A2, GTPBP3, ERN1, STX3, TCP10L, SYNPO,
CLIC6, TKTL1, SLC38A11, CHAC1, ZNF337, LSM5, CLIP1, PYDC2, MYSM1, NACA, GRIN2B, TRIM36, PLA2G1B, HMG20A, TCEA1, S100A6, PROS1, ME2, RBMY1E, SLC35A1, WDR12, CST3, AMDHD2, MGAT1, NUDT8,
NFATC3, TUBA1C, ILF2, GLUD2, HOMER2, POMC, TCF24, TMEM33, CCDC61, MRPL35, VAX1, CEACAM1, NUFIP1, TOR1A, PRPF19, ENKD1, ECT2, PTEN, AKTIP, LYZ, NREP, SORBS3, AS3MT, KLHL7, NPAS1,
USE1, BLOC1S6, NTRK1, CUL4B, H2BC21, AMPH, CCND3, ZNF148, FRMD3, PEX11A, TMEM115, LHX9, SLC4A1, TLE4, RPL37A, ZNF185, H2BC1, NPTX1, IBSP, DRC9, JADE2, GRIPAP1, MMP2, PDK2, SEMA3C,
TRIM33, SPX, INPP5E, RND2, CABP1, CCNE1, SESN2, SPDYC, FGF13, CCDC15, CECR2, DCT, ANKRD23, ZNF670, DNAJC10, DTX3L, TBX5, MAPK12, GPBP1L1, GNAI3, IQUB, CCDC6, KLHL1, SCNN1D, DPP6,
AGRP, SMR3B, SEH1L, AGXT2, PTPN11, PEAK1, CD5L, MGP, PGAM5, RHPN2, TIMP3, IGFBP7, ARSL, SERPIND1, RTF1, ABHD8, PTPMT1, ZNF568, MFN1, PLEKHH1, WASF3, HSDL2, KIAA0753, TGFA, PPP5C,
AARS2, ENO2, SLC39A7, ZBTB22, SCN5A, WASHC4, EYA4, EPHX2, SENP3, LIPT1, HSPB8, LHCGR, YTHDC1, NCF2, NISCH, ZNF394, PDZD7, CTBP1, NPAT, RNASE3, RPL23, ALB, PHAX, DPP3, CENPF,
SORD, VPS4B, RABAC1, RASL11A, HDAC2, OLFML3, HENMT1, RHOU, GP1BA, PIPOX, URGCP, ANGPTL2, TTBK2, THBS1, DPM3, PPP1R12A, ZNF69, ZSWIM1, UBE2G2, ADCY10, RAB25, HSPB6, INPP5B, PSMC2, CAPZA2,
GOLT1B, ZBTB38, PIK3R5, VARS2, TDRP, ZNF534, FOXJ1, SLURP1, ZNF467, INHBC, UBXN6, DUSP11, RGS19, STX12, CRYGB, IWS1, SLC4A4, FGD5, KCNQ1, ABAT, GAL3ST4, ZNF607, HDHD5, SYS1, COMMD6,
CD22, STX1B, OPA3, OPHN1, MIX23, TSBP1, SLC44A4, MED1, RBM3, FAM76B, DHTKD1, FHL2, STRIP1, ZMAT3, NHLH2, PLEKHF1, DNAJB9, AASS, ANKRD34B, TSEN15, EPX, ITCH, RUFY2, RABEP1, RAPH1,
NSD3, RERG, UHRF2, CERS5, ZNF507, DSN1, PCDHGB5, ALDOB, FAAP100, ANKRD11, SOX4, CCSER2, SLC5A10, ALDH1L2, PDC, MEAF6, IRAK1BP1, UBA2, PI4K2A, MUC16, ARFGAP3, MCCD1, PAFAH1B1, HOXD4, ANO5,
CD4, PDILT, TMEM192, DCTN1, CEP76, NDUFB3, HEXD, TWNK, SFR1, DDX21, VWA5A, LPXN, LIMD1, YWHAQ, GADD45B, PPM1M, LMTK2, MYCN, SLC9A7, JRKL, SLC35B3, RDM1, RAB37, HOXB8, CSE1L,
CELF5, SYNE2, ASPH, BPGM, DNAJB3P, TCF25, TERF2, HDGFL1, INO80B, GRAP2, SOX3, WDR33, CYP7A1, AAK1, DRD1, H1-8, SNTB2, METTL21C, WDR74, KRT37, RUNX1T1, PCGF3, DNAJB8, NPHP1, MRPL53,
GLIS3, CARD19, IFNGR1, CINP, ATG13, MRAP2, CSRP3, DNAH10, DDX6, TUBA1B, MAFA, CAPN11, ISL2, GAS2L1, CPNE3, KIF22, RAE1, CILP, FAM162A, ZNF865, MYOD1, ACOX2, PCBP2, BACH2, SPAG9,
THAP5, ACD, CBLC, HNF1A, ZNF319, CBX8, OPTN, DNAJB11, TWSG1, RSPH4A, DEPP1, PKP2, PSMB3, HNRNPCL2, C1QC, TCEAL4, POLDIP2, ZNF564, SLC30A7, GSTA2, EPB41L2, NEGR1, CFTR, CIDEC, UPK3A,
NAA10, LGALS12, ZFYVE26, KIF3A, NME1, HINT1, ZFP69B, OLIG3, IRF6, INTS7, LRRK1, ELMO2, GTF2F1, CLCN7, NIFK, MSH4, ADAMTS9, DET1, MACC1, GC, DZIP1, RSU1, ERCC5, ZNF503, CDHR2,
CHTOP, VPS26A, TMEM100, TXNDC11, S100A7, NUCB2, SPATA2, ACP6, PLAU, DDX56, CEP162, ZNF23, FOXP2, ZNF282, KLC3, ZMYND8, HNRNPAB, PPP4C, SPRTN, ZNF581, KRT25, UBR5, C11orf24, OAF, ELK3,
TWF1, TAL1, UTP14A, GDF2, IGF2, HIPK1, PTPN3, PSMD7, ITGA2, ST8SIA2, TNIP2, SEC23B, PLCD4, GSTZ1, CALU, SAT2, KLF2, H2AC21, DEPDC1, SPIN1, MERTK, ZNF813, UGP2, MAD2L2, CHD2,
RBP5, SNRK, TCF19, CAVIN1, LOXL3, MRPL11, CYTH4, BIN1, CERS2, ANKRD37, RPL5, KIF9, FGF2, GPC2, KNG1, TMED2, MTHFD1L, CBR1, HPS6, RTN4RL1, ZNF100, FSCN3, ZMAT1, POSTN, USP5,
SLC36A1, PACSIN3, PLEKHA2, NOP53, ZBTB1, TWIST1, UBE2D2, TRMT61B, CC2D1A, GBX1, ARID5B, ATP6V0A4, CDH6, ARHGDIA, SOX13, ATL3, DDC, KIF13A, SPINK1, ALKBH6, DDX39A, HNRNPL, NFU1, EMP2, FLOT1,
FAM193B, STARD7, SYNJ2BP, NEUROG1, CCNH, IVD, SNTN, PNPO, ZNF679, ZIC1, CHST11, APC2, NUDT12, RARB, CDIP1, LGMN, SESN3, DEFA3, CLASP1, IGSF8, EPHB1, ECHDC3, PRKD2, HSBP1, ZNF320,
YIF1A, SIX3, KDM2A, ATIC, TBL2, ERBB2, HERC4, DDR1, MRPL15, PI4KB, WTIP, CAPN8, THOC1, RPS19BP1, TLX1, HAUS4, LTBP2, C8B, E2F1, BAZ1A, EXD3, GLA, MPST, SENP5, PRMT5,
PPIB, BNIPL, DCTN4, KHDRBS3, PDLIM1, ZCCHC8, ACSL5, ZFHX3, DMRTA2, RAB29, TRPS1, RNASEH2B, ZMYND11, SALL1, CSNK1A1L, NIBAN2, AQP1, DLD, NHP2, IVL, IFT140, SELENBP1, DBI, UBE2M, ZNF197,
XRCC1, DNAJC2, TGFB1, KRR1, MRPL9, PTPRO, MRPL48, UBLCP1, DCAF8, MARCKS, ZNF273, CPT2, OVCA2, RND3, SIX1, MID1, SART3, TSC22D3, MYL2, TRIM8, NEK9, PXYLP1, RPS28, ADD2, TCF7L2,
SCEL, OGN, CRYBA1, IKZF5, CDS1, CDCA4, ZNF227, FAM151A, EGR2, PNMA2, CDHR5, PRSS16, ZNF689, ARB2A, DENND4C, DDX59, GLS2, CYP4F2, VGLL4, ZNF280C, SRSF11, SPATS2L, PKDCC, LRBA, ZNF560,
TDRD1, DPAGT1, MTSS1, SLC25A5, DPPA4, MELK, BNIP3, ANPEP, HCK, SP140, DDI2, APOD, SPNS3, AHCYL1, RBSN, LSM14A, CKAP4, ACIN1, MTAP, PICK1, MTRES1, MRPL10, LILRA5, CREBBP, NCF4,
PSMD6, ZNF391, PITPNM2, POLR2I, FOXJ2, ZDHHC19, CCDC137, HNRNPA3, ALDH5A1, MMACHC, LAMTOR2, CYP2C18, MYDGF, AGPAT5, FRMD5, AIFM2, KLHL4, RNASE6, ORM2, GRK5, EVA1A, CNOT9, NPAS4, CAND1, ALDH3A2,
CACNA1A, KAT7, OTX2, ACTG2, GPER1, TBC1D7, CDC42EP5, SMARCA2, F9, FTCD, TBC1D30, DGKG, AZGP1, RAB24, SLC25A10, TPRX1, SRSF5, TEFM, AFF4, MC4R, RPL7, TC2N, SLAIN2, DENND6B, CLGN,
PPHLN1, DGCR8, FGL1, DDX11, NFKBIA, EIF1, SAYSD1, CTBP2, WIPI1, GARIN4, SLIT3, DERL1, COCH, SNX3, PPIG, AGA, AGTPBP1, RHCG, PEX14, ZNF749, VCL, USP17L19, TOM1, SCP2, SMAD1,
ZNF800, PNPLA8, APOA1, TTC1, NOD2, CHP2, KRT26, FOXO1, TLN1, ANKMY2, FOXA2, HNRNPH3, UCHL5, C5AR1, PKD2L1, MRPL49, LYAR, GYPC, KIF14, UGT2B10, CDK14, CDAN1, RENBP, TBC1D15, ITGA1,
FAF2, GALK1, NMNAT1, FNBP1, SCYL1, TIMCC, PHF3, FKBP1A, ADA, RANBP9, ARHGAP30, CBFA2T3, SMS, ADIG, RNF146, ARL14, EXTL3, IPO9, HES3, MGRN1, HSP90AB1, POLD2, MT1B, SWSAP1, COPRS,
LYPLA1, BAG1, SNX17, TRIM28, RRP12, GPC4, SH3KBP1, ZNF521, TEKT1, DYNLL1, IFT57, FAS, TMT1A, VIRMA, QKI, CERKL, WDR62, PRKACB, CYP46A1, JAK2, ELOVL3, ADGRG2, MEIS3, MRPS12, KNCN,
NDRG3, HAP1, TMPRSS11D, HM13, CRYZ, DYNC1LI1, ARHGAP32, ACTR1B, SNTG2, EGFR, TENM1, ZNF879, ACTA1, BRSK1, INO80, CKMT2, TMEM67, PTPN12, BHMT, CYP2C19, CDC42EP4, ZSCAN9, SPRY4, ZFP69, C19orf18,
CHGA, NME9, LCP1, FAM168B, CLASRP, NAB1, IGF2BP1, SERPINI2, PLIN2, TBX20, HDHD3, RMDN2, DYNC1LI2, MTRR, VTN, PABPC3, CDC34, ATP5PO, DCAF17, TMEM106B, PPWD1, CCL28, LMO1, RAPGEF5, DISP3,
KNOP1, DCAF13, ODAD1, ISOC2, ATP6AP1, CAMSAP3, SARM1, GPI, STEAP1, CSNK1D, PHETA1, TRIM32, CHI3L1, PEX5, KLC1, COL5A3, PRSS35, ATP6V1F, KIF4A, ACADM, PARP15, DNAAF19, THRA, PRDM15, ACOT11,
RHOG, ETS2, SEMG2, CLK3, GPD1, VPS11, CRISPLD2, GGT6, AGO3, SNX18, MYO1E, PEBP1, TPPP, ZPR1, BAZ1B, IDE, ATL1, CALB1, PASK, MAP7, LARP6, RAB22A, REXO2, ZSCAN21, SETDB1,
NDUFV3, DDX5, MOGAT2, THAP2, PAWR, PPP1R15A, RRP9, CD59, FABP7, MTCH1, CCDC59, NSUN5, UBA52, NEK2, WASHC1, PRSS50, CSNK2A2, PXMP2, ZNF625, CMIP, ZNF550, TRIM59, BCL2L1, LACTB2, ZDHHC9,
TMED10, CTDSPL, RASD1, PARP16, CDK20, ZNF718, ZNF274, FUT1, MRPL12, CXCR2, FLG2, LGALS8, CLIC4, MAU2, CARD8, GPX1, SLC39A12, GOLGA2, MRPL18, MMADHC, DUSP18, SERPINC1, NACC2, HECW2, SNX11,
EBP, ZNF816, CDK2AP1, IP6K2, MAP2K4, SF1, CATSPER3, TAF13, KLHL42, LARP7, ATP10D, PACSIN2, HAUS7, KRT3, ZNF683, ZNF264, MYPN, C1RL, TINAGL1, CCDC3, MCF2, RAB8B, RPGR, NOS1AP, POMT1,
ILRUN, CARMIL1, POU5F1, PREX1, ACTR5, UQCRFS1, HMGCL, C8G, SPATA22, AP1M2, GLCE, SLC26A2, ZFP41, TNXB, HK1, RPL32, NAIF1, ZNF583, COPS6, CTNNA2, STAT3, PPP1CC, ZRANB2, SLC29A2, PTMS
